# GOBP_LUTEOLYSIS

Organism: Mus musculus
Source: MSigDB 2026.2.Mm, GO biological process

luteolysis

Members (6):
- Casp2 (caspase 2)
- Slit3 (slit guidance ligand 3)
- Slit2 (slit guidance ligand 2)
- Notch1 (notch 1)
- Casp3 (caspase 3)
- Mmp19 (matrix metallopeptidase 19)

Exact source: GO:0001554
